U2AF complex
Candida albicans SC5314, Gene Ontology annotations

A heterodimeric protein complex consisting of conserved large and small U2AF subunits that contributes to spliceosomal RNA splicing by binding to consensus sequences at the 3' splice site. U2AF is required to stabilize the association of the U2 snRNP with the branch point.

Identifier: GO:0089701
Synonyms: U2 accessory factor; U2AF
Parent terms: is a nuclear protein-containing complex
Aspect: cellular component
Evidence codes: IBA biological aspect of ancestor; IEA electronic annotation

Genes annotated directly (3):
- TRY2 (Try2p): part of, IEA; IBA
- MUD2: part of, IEA; IBA
- CAALFM_C104990CA (uncharacterized protein): part of, IEA; IBA
